Organism: Homo sapiens
Source: Harmonizome dataset GO Biological Process Annotations 2025
Set type: biological process
Association: gene-biological process associations from curated gene annotations
Measurement: association by literature curation

Genes (39):
AKT1, ARAF, BRAF, CCM2, CNKSR3, CNOT9, CREBL2, DMTN, EGFR, EIF4G1, FNIP1, FNIP2, IL11, IL6, INPP5K, IRGM, LIF, MAD2L2, NLRP2B, NSD1, NT5DC2, OPRD1, PAQR3, PARK7, PDCD10,
PFN2, PINK1, PKN1, PTEN, RACK1, RASSF2, RNASE3, RPTOR, SPRY2, STK4, STOX1, TENM1, TRIM6-TRIM34, TXN2

Gene set: regulation of peptidyl-serine phosphorylation
Any process that modulates the frequency, rate or extent of the phosphorylation of peptidyl-serine. (Gene Ontology, GO_0033135)
Link: http://amigo.geneontology.org/amigo/term/GO:0033135
